Organism: Homo sapiens
Source: Harmonizome dataset CTD Gene-Chemical Interactions
Set type: chemical
Association: gene-chemical associations by manual literature curation
Measurement: association by literature curation

Genes (13):
- IL1B (interleukin 1 beta)
- XDH (xanthine dehydrogenase)
- NFKBIA (NFKB inhibitor alpha)
- CSF2 (colony stimulating factor 2)
- ADNP (activity dependent neuroprotector homeobox)
- SOD1 (superoxide dismutase 1)
- SOD2 (superoxide dismutase 2)
- NOS3 (nitric oxide synthase 3)
- NOS2 (nitric oxide synthase 2)
- NOS1 (nitric oxide synthase 1)
- CSF1 (colony stimulating factor 1)
- GALK1 (galactokinase 1)
- CAT (catalase)

Set: Enzyme Inhibitors
Link: http://ctdbase.org/detail.go?type=chem&acc=D004791
